Relations of Homo sapiens PCYT2 in curated interaction databases, through Pathway Commons

PCYT2 interacts with ADAMTS10 (IntAct/BioGRID) [PMID 21900206]; CAMK1D (BioGRID) [PMID 22863883]; CAPN2 (BioGRID) [PMID 22863883]; CARM1 (BioGRID) [PMID 33961781]; CASP6 (IntAct) [PMID 32814053]; CLVS2 (IntAct/BioGRID) [PMID 32296183]; COASY (BioGRID) [PMID 26344197]; CRIP2 (IntAct/BioGRID) [PMID 21900206]; CRYAA (BioGRID) [PMID 24453475]; DCPS (BioGRID) [PMID 22863883]; DNMT3B (IntAct/BioGRID) [PMID 21900206]; DOT1L (BioGRID) [PMID 35850772]; EIF5 (BioGRID) [PMID 22863883]; GDF9 (IntAct/BioGRID) [PMID 21900206]; HOXA1 (IntAct/BioGRID) [PMID 21653829]; INCA1 (IntAct/BioGRID) [PMID 32296183]; INPPL1 (IntAct/BioGRID) [PMID 26186194, 28514442, 33961781]; KDM8 (IntAct/BioGRID/HPRD) [PMID 16189514]; LAD1 (BioGRID) [PMID 35831314]; LAMP2 (IntAct) [PMID 32814053]; NAE1 (BioGRID) [PMID 22863883]; PDHB (BioGRID) [PMID 22863883]; PRKN (IntAct/BioGRID) [PMID 26186194, 28514442, 35256949]; PRPF40A (IntAct) [PMID 32814053]; PSMA1 (IntAct/BioGRID) [PMID 32296183].
PCYT2 interacts with PTPN2 (BioGRID) [PMID 35831314]; RAB1A (BioGRID) [PMID 22863883]; RAB26 (BioGRID) [PMID 33961781]; REL (IntAct/BioGRID) [PMID 32296183]; RIPPLY1 (BioGRID) [PMID 33961781]; SETDB1 (IntAct/BioGRID) [PMID 21900206]; SLC35G2 (BioGRID) [PMID 33961781]; TOP3B (BioGRID) [PMID 35748872]; TRIM28 (BioGRID) [PMID 29955894]; TRIM29 (BioGRID) [PMID 35831314]; TRIM67 (BioGRID) [PMID 36215168]; UBA3 (BioGRID) [PMID 22863883]; XPO1 (BioGRID) [PMID 22863883]; YWHAH (BioGRID) [PMID 22863883]; ZRANB1 (BioGRID) [PMID 35944360].